Disease: Pleural effusion disorder
Species: Homo sapiens
Database: DisGeNET, all sources
UMLS: C0032227
Class: Disease or Syndrome

Score 0.3 or more (1):
- TNF (tumor necrosis factor)

Score 0.1 to 0.3 (58):
- FAS (Fas cell surface death receptor)
- IGH (immunoglobulin heavy locus)
- IL6 (interleukin 6)
- IL10 (interleukin 10)
- IL12A (interleukin 12A)
- MYD88 (MYD88 innate immune signal transduction adaptor)
- SPP1 (secreted phosphoprotein 1)
- CCND1 (cyclin D1)
- BCL2 (BCL2 apoptosis regulator)
- BCL6 (BCL6 transcription repressor)
- BMP2 (bone morphogenetic protein 2)
- C1QA (complement C1q A chain)
- C1R (complement C1r)
- C4A (complement C4A (Chido/Rodgers blood group))
- CFTR (CF transmembrane conductance regulator)
- CCR1 (C-C motif chemokine receptor 1)
- DNASE1L3 (deoxyribonuclease 1L3)
- EGFR (epidermal growth factor receptor)
- FSHR (follicle stimulating hormone receptor)
- GPR35 (G protein-coupled receptor 35)
- CFH (complement factor H)
- HFE (homeostatic iron regulator)
- HLA-B (major histocompatibility complex, class I, B)
- HLA-DRB1 (major histocompatibility complex, class II, DR beta 1)
- CFI (complement factor I)
- INHBA (inhibin subunit beta A)
- IRAK1 (interleukin 1 receptor associated kinase 1)
- LBR (lamin B receptor)
- CD46 (CD46 molecule)
- MEFV (MEFV innate immunity regulator, pyrin)
- MIF (macrophage migration inhibitory factor)
- MST1 (macrophage stimulating 1)
- PMM2 (phosphomannomutase 2)
- PRSS1 (serine protease 1)
- PRSS2 (serine protease 2)
- PTPN11 (protein tyrosine phosphatase non-receptor type 11)
- RIT1 (Ras like without CAAX 1)
- SPINK1 (serine peptidase inhibitor Kazal type 1)
- STAT4 (signal transducer and activator of transcription 4)
- TCF4 (transcription factor 4)
- TLR4 (toll like receptor 4)
- KLRC4 (killer cell lectin like receptor C4)
- DNAH11 (dynein axonemal heavy chain 11)
- CTRC (chymotrypsin C)
- ERAP1 (endoplasmic reticulum aminopeptidase 1)
- SOX18 (SRY-box transcription factor 18)
- AARS2 (alanyl-tRNA synthetase 2, mitochondrial)
- PLVAP (plasmalemma vesicle associated protein)
- BLTP1 (bridge-like lipid transfer protein family member 1)
- NLRP3 (NLR family pyrin domain containing 3)
- LACC1 (laccase domain multifunctional purine nucleosidase 1)
- CCBE1 (collagen and calcium binding EGF domains 1)
- IL23R (interleukin 23 receptor)
- TAPT1 (transmembrane anterior posterior transformation 1)
- UBAC2 (UBA domain containing 2)
- TMEM151B (transmembrane protein 151B)
- HELLPAR (HELLP associated long non-coding RNA)
- IL12A-AS1 (IL12A antisense RNA 1)

Score below 0.1, mostly text-mined (168):
VEGFA, CEACAM5, CRP, ADA, ALK, CDKN2A, CD274, C20orf181, CEACAM3, CEACAM7, NCAM1, PSG2, NKX2-1, MSLN, BDNF, CA9, CD44, CTLA4, HMGB1, KRAS, MUC1, PDCD1, CCL2, SHOX2, TLR2,
TTF1, IL33, ACTB, AKT1, ALB, ARR3, BCR, BST1, CALR, CASR, CCR5, CLDN7, CRK, MAPK14, VCAN, CTAA1, CUX1, CXADR, ACE, EGF, ENO2, ERBB2, ERBB3, ESAT, EFEMP1,
FCGR3A, FCGR3B, FGF3, FGF4, FHIT, CXCR3, NR3C1, HCLS1, HNRNPA1, HP, HSD11B1, HSPA4, IFNB1, IGF1, IGFBP2, IL1B, IL2, IL2RB, IL5, IL17A, CXCL10, ANOS1, LAG3, LCN2, LDHA,
LGALS1, LGALS9, LMNA, LNPEP, LUM, EPCAM, MCAM, MET, SCGB2A2, MIP, MMP2, MMP9, MRC1, MTAP, MYH2, NGF, NRAS, NT5E, CFP, SERPINB6, PLG, PRKAR1A, MAPK1, ROS1, S100A8,
S100A9, S100A11, CCL8, CCL17, SDC2, SRSF1, SRSF3, SRSF5, SPG7, ST2, TCF3, TERT, TG, TIMP1, TK1, TNFRSF1B, TP53, TTR, AIMP2, KMT2D, MKKS, BAP1, KHSRP, EBAG9, HACD1,
CD83, GRAP2, BCAR1, PIEZO1, NR1I3, TRIM13, CAP1, CXCL13, SORBS1, AHSA1, SEPTIN9, ESM1, FSTL1, PSIP1, WIF1, BRD4, RNF19A, POLDIP2, SIGLEC7, EML4, IL22, GINS2, IL26, INTS2, VTCN1,
COL18A1, MYO18B, AZIN2, ROMO1, BTLA, CACNA1G-AS1, GADL1, THEMIS, MIR130A, MIR198, MIR222, MIR93, CXADRP1, SFTPA1, SFTPA2, CD24, LINC01672, H3P10
